Organism: Bos taurus
Source: Gene Ontology annotations
Aspect: cellular component
Evidence codes: IEA electronic annotation

Genes annotated directly (1):
- S100A10 (S100 calcium binding protein A10): part of, IEA

GO term: AnxA2-p11 complex
A heterotetrameric protein complex comprising two Annexin A2 (AnxA2) monomers and two copies of its binding partner, S100 protein p11 (S100A10).
Identifier: GO:1990665
Synonyms: (A2.p11)2 complex; (p11)2.(AnxA2)2 complex; Annexin A2-p11 complex; AnxA2.p11 complex; AnxA2:S100A10 heterotetramer
Parent terms: is a protein-containing complex
